Curated Gene Ontology annotations of one organism
Evidence codes: ISS sequence or structural similarity

glycerol metabolic process (biological process, GO:0006071)
- glpK (Glycerol kinase): involved in, ISS

glycerol kinase activity (molecular function, GO:0004370)
- glpK: enables, ISS

Organism: Streptococcus pneumoniae ATCC 700669
